Organism: Homo sapiens
Source: Enrichr library Jensen COMPARTMENTS
Set type: proteins located in a subcellular compartment
Resource: http://compartments.jensenlab.org/

Genes (190):
IVL CD207 NR2C2 CD8A PRR5-ARHGAP8 REXO4 ST8SIA4 KDM5D TAAR1 WLS RABEP1 PTPRU CD4 ARHGAP9 FIG4 SCNN1G KRT35 GSTA2 GGA3 WDTC1 MPPH HAS1 CD247 ADORA2B MN1
KRT75 GADD45A NDUFA6 KRT38 RPLP2 CST5 ABCA7 PIK3R1 ITGA2 DDX17 ARHGAP10 OSGEP MAS1L CTSB PRAME SLC2A8 A2M CORO7-PAM16 SCX SNORD80 TCFL5 HPGDS MGAM DBH MAPKAPK2
IL2 ZMYM5 AP1M1 CABIN1 PIK3R2 TNFSF14 HAL AP2B1 CTSL CLP1 KLRG1 RAP1B M6PR ARHGAP19 SRA1 UTY SLC9B1 HBA1 ARHGAP22 ROBO4 HSPA4 PRL ARF1 DMRTA1 CHN2
ARHGAP23 AP1M2 ST8SIA5 SYNRG SNORA70 MIDN C19orf48P ARHGAP17 HSPA8 ARHGAP27 SLC45A2 TRH NNMT ARHGAP5 CRX ARHGAP15 PGRMC1 ARHGAP1 ARHGAP4 CORO7 RACGAP1 CTSH ARHGAP25 NUDT1 CHN1
LMTK1 MAFF SLC2A12 GCDH TSPAN7 GMIP SIGLEC7 PI4K2A CLEC12A ADORA1 IL10 SRGAP3 PKD1P1 CARTPT LLGL1 ADORA3 BCL2A1 SCARA3 PSCA RPS13 DLC1 AP1AR DDIT3 MYH9 GPAM
AP1B1 MAFK MAFG SERPINB1 CSTA ARHGAP21 HTN3 MAF CA10 RCAN1 HTN1 TOR3A ADIRF AP1S1 CD80 KRT37 ULBP2 UGT2B17 MAFB AP1G1 CBY1 ARF4 BCL2L13 AEN HMOX1
PDLIM4 SRGAP2 RHOU SRGAP1 ARHGAP20 KIF13A ARHGAP29 MYO1G ARHGAP8 SNORA65 ARHGAP24 DEGS1 IDO1 TGM2 SLPI CST3 PHKA2 CDKN2A SPINT1 HSA-MIR-182-5P ARHGAP12 STARD8 C2 IFNG ARHGAP26
CENPM NDN KRT31 GCM2 RBM8A GSTM1 ARHGAP18 PSG1 ARHGAP6 TGOLN2 ARHGAP45 PPAN KRT83 ST8SIA6 ZNF729

Gene list: AP-1 adaptor complex
